Organism: Danio rerio
Source: Gene Ontology annotations
Aspect: biological process
Evidence codes: IGI genetic interaction; IMP mutant phenotype

Genes annotated directly (1):
- sema3fb (sema domain, immunoglobulin domain (Ig), short basic domain, secreted, (semaphorin) 3Fb): acts upstream of or within, IGI with ZFIN:ZDB-MRPHLNO-060705-7, ZFIN:ZDB-MRPHLNO-210111-1 PMID:32191647; IMP PMID:32191647

GO term: neutrophil clearance
The selective elimination of senescent neutrophils from the body by autoregulatory mechanisms.
Identifier: GO:0097350
Parent terms: is a apoptotic cell clearance; part of neutrophil homeostasis
